nuclear type mitochondrial complex I deficiency 12
Homo sapiens, Rat Genome Database disease ontology annotations

A nuclear type mitochondrial complex I deficiency that has material basis in hemizygous mutation in the NDUFA1 gene on chromosome Xq24.

Identifier: DOID:0112099
Synonyms: MC1DN12
Parent terms: is a X-linked recessive disease; is a nuclear type mitochondrial complex I deficiency
Evidence codes: IAGP association of genotype and phenotype

Genes annotated directly (1):
- NDUFA1 (NADH:ubiquinone oxidoreductase subunit A1): IAGP from ClinVar; IAGP from OMIM; IAGP from ClinVar PMID:25741868
